Organism: Gallus gallus
Source: Gene Ontology annotations
Aspect: molecular function
Evidence codes: IBA biological aspect of ancestor; IEA electronic annotation

Genes annotated directly (1):
- TMEM94 (transmembrane protein 94): enables, IBA; IEA

GO term: P-type magnesium transporter activity
Enables the transfer of a solute or solutes from one side of a membrane to the other according to the reaction: ATP + H2O + Mg2+(out) = ADP + phosphate + Mg2+(in).
Identifier: GO:0015444
Synonyms: magnesium importing ATPase activity
Parent terms: is a magnesium ion transmembrane transporter activity; is a P-type ion transporter activity; is a ATPase-coupled monoatomic cation transmembrane transporter activity
